apex
Homo sapiens, Harmonizome dataset GeneRIF Biological Term Annotations

The anterior most point of a dinoflagellate epicone. (Gene Ontology, GO_0097683)

Set type: biological term
Association: gene-biological term associations from literature-supported statements describing functions of genes
Measurement: association by literature curation

Genes (13):
- C1QA (complement C1q A chain)
- APOE (apolipoprotein E)
- C1QB (complement C1q B chain)
- CLCN2 (chloride voltage-gated channel 2)
- ABCA4 (ATP binding cassette subfamily A member 4)
- APEX1 (apurinic/apyrimidinic endodeoxyribonuclease 1)
- ETV6 (ETS variant transcription factor 6)
- RUNX2 (RUNX family transcription factor 2)
- SOD2 (superoxide dismutase 2)
- TIMP1 (TIMP metallopeptidase inhibitor 1)
- COL10A1 (collagen type X alpha 1 chain)
- C1QC (complement C1q C chain)
- IL1B (interleukin 1 beta)
